monoatomic anion transport
Dictyostelium discoideum, Gene Ontology annotations

The directed movement of a monoatomic anion, into, out of or within a cell, or between cells, by means of some agent such as a transporter or pore. Monatomic anions (also called simple anions) are negatively charged ions consisting of exactly one atom.

Identifier: GO:0006820
Parent terms: is a monoatomic ion transport
Child terms with annotated genes: chloride transport (9); monoatomic anion transmembrane transport (10)
Aspect: biological process
Evidence codes: IBA biological aspect of ancestor; IEA electronic annotation

Genes annotated directly (2):
- DDB_G0277253 (MS ion channel domain-containing protein): involved in, IBA
- DDB_G0270422 (hypothetical protein): involved in, IEA

Further genes annotated to more specific terms (10):
- clcE (CLC 1/2 family protein)
- clcD (CLC 6/7 family protein)
- porA (hypothetical protein)
- clcA (CLC 6/7 family protein)
- DDB_G0276663 (hypothetical protein)
- DDB_G0268074 (hypothetical protein)
- clcF (CLC 1/2 family protein)
- clcB (CLC 6/7 family protein)
- clcC (CLC 6/7 family protein)
- DDB_G0290313 (hypothetical protein)
